Organism: Homo sapiens
Source: miEAA, miRPathDB Reactome mature

microRNAs (10):
- hsa-miR-100-5p
- hsa-miR-186-5p
- hsa-miR-324-5p
- hsa-miR-331-3p
- hsa-miR-488-3p
- hsa-miR-493-3p
- hsa-miR-615-3p
- hsa-miR-651-3p
- hsa-miR-653-5p
- hsa-miR-92a-3p

microRNA set: Degradation of GLI1 by the proteasome
